Organism: Mus musculus
Source: Mouse Genome Informatics, Mammalian Phenotype annotations of single-gene genotypes

Genes whose perturbation gives this phenotype (1):
- Gpr83 (G protein-coupled receptor 83): Gpr83<tm1.2Lex>/Gpr83<tm1.2Lex> PMID:23088626

Further genes annotated to more specific terms (2):
Slc6a1 Unc79

Phenotype: sweet preference
subjects demonstrate predilection for sweet tasting substances over other offered substance
Identifier: MP:0011976
Parent terms: is a abnormal food preference
Child terms with annotated genes: saccharin preference (2)
